# fibrous histiocytoma

Organism: Danio rerio
Source: Alliance of Genome Resources disease annotations
Evidence codes: IEA electronic annotation

A benign tumor composed, wholly or in part, of cells with the morphologic characteristics of HISTIOCYTES and with various fibroblastic components. Fibrous histiocytomas can occur anywhere in the body. When they occur in the skin, they are called dermatofibromas or sclerosing hemangiomas. (From DeVita Jr et al., Cancer: Principles & Practice of Oncology, 5th ed, p1747)

Associated genes (1):
- mfhas1 (multifunctional ROCO family signaling regulator 1): marker via orthology, IEA based on MFHAS1 (Hsa)

Further genes annotated to more specific terms (1):
mtap

Identifier: DOID:4415
Synonyms: Benign Fibrous Histiocytomas; Cutaneous Histiocytoma; Cutaneous Histiocytomas; Dermatofibroma; Dermatofibromas; Fibrous Histiocytomas
Parent terms: is a histiocytoma
Child terms with annotated genes: diaphyseal medullary stenosis with malignant fibrous histiocytoma (1)
